# pyrimidine deoxyribonucleotide binding

Organism: Sus scrofa
Source: Gene Ontology annotations
Aspect: molecular function
Evidence codes: IEA electronic annotation

Binding to a pyrimidine deoxyribonucleotide, any compound consisting of a pyrimidine deoxyribonucleoside that is esterified with (ortho)phosphate or an oligophosphate at any hydroxyl group on the deoxyribose moiety.

Genes annotated directly (1):
- DCTPP1 (dCTP pyrophosphatase 1): enables, IEA

Identifier: GO:0032556
Parent terms: is a pyrimidine nucleotide binding; is a carbohydrate derivative binding
